# GOBP_REGULATION_OF_GLUCOSE_METABOLIC_PROCESS

Organism: Homo sapiens
Source: MSigDB 2026.2.Hs, GO biological process

regulation of glucose metabolic process

Members (81):
- C1QTNF3 (C1q and TNF related 3)
- NCOA2 (nuclear receptor coactivator 2)
- CRY1 (cryptochrome circadian regulator 1)
- ZFP92 (ZFP92 zinc finger protein)
- SIRT7 (sirtuin 7)
- GCG (glucagon)
- IGF1 (insulin like growth factor 1)
- FOXK2 (forkhead box K2)
- GNB3 (G protein subunit beta 3)
- PRKN (parkin RBR E3 ubiquitin protein ligase)
- FOXK1 (forkhead box K1)
- PMAIP1 (phorbol-12-myristate-13-acetate-induced protein 1)
- RORA (RAR related orphan receptor A)
- CTDSPL2 (CTD small phosphatase like 2)
- FBP1 (fructose-bisphosphatase 1)
- KAT2A (lysine acetyltransferase 2A)
- SLC45A3 (solute carrier family 45 member 3)
- PRKAG1 (protein kinase AMP-activated non-catalytic subunit gamma 1)
- GPLD1 (glycosylphosphatidylinositol specific phospholipase D1)
- MIR103A1 (microRNA 103a-1)
- EP300 (EP300 lysine acetyltransferase)
- TFF3 (trefoil factor 3)
- PDK1 (pyruvate dehydrogenase kinase 1)
- CREB1 (cAMP responsive element binding protein 1)
- PPARGC1A (PPARG coactivator 1 alpha)
- ZNF692 (zinc finger protein 692)
- IGF2 (insulin like growth factor 2)
- MST1 (macrophage stimulating 1)
- DDB1 (damage specific DNA binding protein 1)
- ADCY10 (adenylate cyclase 10)
- USP7 (ubiquitin specific peptidase 7)
- PDK4 (pyruvate dehydrogenase kinase 4)
- SIRT6 (sirtuin 6)
- CLK2 (CDC like kinase 2)
- IRS1 (insulin receptor substrate 1)
- ACACB (acetyl-CoA carboxylase beta)
- PGP (phosphoglycolate phosphatase)
- PDK3 (pyruvate dehydrogenase kinase 3)
- OGT (O-linked N-acetylglucosamine (GlcNAc) transferase)
- PPP1CA (protein phosphatase 1 catalytic subunit alpha)
- INS (insulin)
- DGAT2 (diacylglycerol O-acyltransferase 2)
- NR0B1 (nuclear receptor subfamily 0 group B member 1)
- MTCL2 (microtubule crosslinking factor 2)
- INSR (insulin receptor)
- PRKAG2 (protein kinase AMP-activated non-catalytic subunit gamma 2)
- PHKA1 (phosphorylase kinase regulatory subunit alpha 1)
- PHKG2 (phosphorylase kinase catalytic subunit gamma 2)
- ADIPOQ (adiponectin, C1Q and collagen domain containing)
- ERFE (erythroferrone)
- PPP1R3E (protein phosphatase 1 regulatory subunit 3E)
- PTH (parathyroid hormone)
- MLYCD (malonyl-CoA decarboxylase)
- MIR107 (microRNA 107)
- AKT2 (AKT serine/threonine kinase 2)
- PRKACA (protein kinase cAMP-activated catalytic subunit alpha)
- SIK1 (salt inducible kinase 1)
- TCF7L2 (transcription factor 7 like 2)
- EPM2AIP1 (EPM2A interacting protein 1)
- RORC (RAR related orphan receptor C)
- PTPN2 (protein tyrosine phosphatase non-receptor type 2)
- NNMT (nicotinamide N-methyltransferase)
- DYRK2 (dual specificity tyrosine phosphorylation regulated kinase 2)
- DGKQ (diacylglycerol kinase theta)
- PRKAG3 (protein kinase AMP-activated non-catalytic subunit gamma 3)
- PDK2 (pyruvate dehydrogenase kinase 2)
- ARPP19 (cAMP regulated phosphoprotein 19)
- IRS2 (insulin receptor substrate 2)
- ADIPOR1 (adiponectin receptor 1)
- FOXO1 (forkhead box O1)
- BCKDK (branched chain keto acid dehydrogenase kinase)
- C1QTNF12 (C1q and TNF related 12)
- SORBS1 (sorbin and SH3 domain containing 1)
- AKT1 (AKT serine/threonine kinase 1)
- GNMT (glycine N-methyltransferase)
- PPP1R3B (protein phosphatase 1 regulatory subunit 3B)
- SIRT1 (sirtuin 1)
- SELENOS (selenoprotein S)
- GCK (glucokinase)
- SDHAF3 (succinate dehydrogenase complex assembly factor 3)
- ACADM (acyl-CoA dehydrogenase medium chain)

Exact source: GO:0010906
